# Pancolitis

Organism: Homo sapiens
Source: Human Phenotype Ontology gene annotations

Inflammation of the entire colon.

Genes with this phenotype in their diseases (5):
- CARD8 (caspase recruitment domain family member 8): inflammatory bowel disease 30 (OMIM:619079)
- TRAF3 (TNF receptor associated factor 3): immunodeficiency 132B (OMIM:621096, 1/1)
- TGFB1 (transforming growth factor beta 1): inflammatory bowel disease, immunodeficiency, and encephalopathy (OMIM:618213, 1/3)
- IL10RB (interleukin 10 receptor subunit beta): inflammatory bowel disease 25 (OMIM:612567, 1/1)
- DCLRE1B (DNA cross-link repair 1B): dyskeratosis congenita, autosomal recessive 8 (OMIM:620133, 1/3)

Identifier: HP:0033256
Parent terms: is a Colitis
